# infantile-onset myofibrillar myopathy 12 with cardiomyopathy

Organism: Saccharomyces cerevisiae S288C
Source: Alliance of Genome Resources disease annotations
Evidence codes: IEA electronic annotation

A myofibrillar myopathy that is characterized by tremor or clonus at birth, followed by onset of rapidly progressive generalized muscle weakness and dilated cardiomyopathy and cardiac failure and that has material basis in homozygous or compound heterozygous mutation in the MYL2 gene on chromosome 12q23.

Associated genes (1):
- MLC2 (Mlc2p): implicated via orthology, IEA based on MYL2 (Hsa)

Identifier: DOID:0051044
Synonyms: MFM12; Myofibrillar Myopathy 12
Parent terms: is a autosomal recessive disease; is a myofibrillar myopathy
